GO term: cytoplasmic side of endoplasmic reticulum membrane
Species: Homo sapiens
Database: Gene Ontology annotations
Description: The leaflet of the endoplasmic reticulum membrane that faces the cytoplasm, including any protein embedded in, attached to, or peripherally associated with it.
Identifier: GO:0098554
Parent terms: is a cytoplasmic side of membrane; part of endoplasmic reticulum membrane
Child terms with annotated genes: cytoplasmic side of rough endoplasmic reticulum membrane (7)
Aspect: cellular component
Evidence codes: IBA biological aspect of ancestor; IDA direct assay; IEA electronic annotation; IGI genetic interaction; ISS sequence or structural similarity; TAS traceable author statement

Genes annotated directly (29):
- CERS4 (ceramide synthase 4): is active in, IDA PMID:1317856
- HM13 (histocompatibility minor 13): is active in, IBA | located in, IDA PMID:15385547; IEA
- CERS5 (ceramide synthase 5): is active in, IDA PMID:36170811
- ITPR3 (inositol 1,4,5-trisphosphate receptor type 3): located in, ISS; IEA
- SPTLC2 (serine palmitoyltransferase long chain base subunit 2): is active in, IDA PMID:19416851
- THADA (THADA armadillo repeat containing): is active in, ISS
- SPPL2C (signal peptide peptidase like 2C): is active in, IBA | located in, IDA PMID:15385547; IEA
- KDSR (3-ketodihydrosphingosine reductase): is active in, IDA PMID:19416851
- SPPL3 (signal peptide peptidase like 3): is active in, IBA | located in, IDA PMID:15385547; IEA
- SPPL2A (signal peptide peptidase like 2A): is active in, IBA | located in, IDA PMID:15385547; IEA
- SPTLC1 (serine palmitoyltransferase long chain base subunit 1): is active in, IDA PMID:19416851
- PKD2 (polycystin 2, transient receptor potential cation channel): located in, IDA PMID:21044049
- SPPL2B (signal peptide peptidase like 2B): is active in, IBA | located in, IDA PMID:15385547; IEA
- ALG5 (ALG5 dolichyl-phosphate beta-glucosyltransferase): is active in, IGI with SGD:S000006148 PMID:10359825
- CERS1 (ceramide synthase 1): is active in, IDA PMID:24782409
- DNAJB2 (DnaJ heat shock protein family (Hsp40) member B2): located in, TAS PMID:28031292
- VAPA (VAMP associated protein A): is active in, IDA PMID:34688657
- OTULINL (OTU deubiquitinase with linear linkage specificity like): is active in, IBA | located in, IDA PMID:31056421
- SPTSSA (serine palmitoyltransferase small subunit A): is active in, IDA PMID:19416851
- PTPN1 (protein tyrosine phosphatase non-receptor type 1): located in, IDA PMID:1739967
- EPM2A (EPM2A glucan phosphatase, laforin): located in, IEA
- ALG13 (ALG13 UDP-N-acetylglucosaminyltransferase subunit): is active in, IGI with SGD:S000003015 PMID:16100110; IGI with UniProtKB:P53178 PMID:16100110
- ALG2 (ALG2 alpha-1,3/1,6-mannosyltransferase): is active in, IDA PMID:35136180
- EPM2AIP1 (EPM2A interacting protein 1): located in, IEA
- DEGS1 (delta 4-desaturase, sphingolipid 1): is active in, IDA PMID:1317856; IDA PMID:16120614
- CERS2 (ceramide synthase 2): is active in, IDA PMID:36170811
- ALG1 (ALG1 chitobiosyldiphosphodolichol beta-mannosyltransferase): is active in, ISS
- ALG14 (ALG14 UDP-N-acetylglucosaminyltransferase subunit): is active in, IGI with UniProtKB:P38242 PMID:16100110
- DNAJA1 (DnaJ heat shock protein family (Hsp40) member A1): located in, TAS PMID:12150907

Genes annotated directly: is active in, IEA (4):
FDFT1, HMGCR, LSS, SQLE

Further genes annotated to more specific terms (5):
- GNRH1 (gonadotropin releasing hormone 1)
- RPL27 (ribosomal protein L27)
- RPS29 (ribosomal protein S29)
- RPS26 (ribosomal protein S26)
- RPS28 (ribosomal protein S28)
